HMGN3 (high mobility group nucleosomal binding domain 3)
Homo sapiens, ChEA3 tissue library, adipose

Content: genes co-expressed with the factor in samples of this tissue

Co-expressed genes (300):
PPCS, SNX3, ATP5PO, SAP18, ISCU, FUNDC2, MT-ND3, UQCRB, MTIF3, MGST2, C2orf76, BRK1, DCTN6, SOD1, COA5, STX8, METTL5, PARL, SVBP, PSMB1, RTRAF, ANAPC16, VPS29, SFT2D1, ATP5MG,
POLR3GL, EIF3K, SUCLG1, TOMM6, TMEM230, SDHD, MGST1, NDUFA5, POLR2K, DNAJC8, MTERF2, ETFRF1, PFDN5, COX4I1, SBDS, BRF2, TMEM126B, RBIS, ATP5PF, SRP14, ZCRB1, RP11-178C3.1, PEF1, BLVRA, MTARC2,
DRAM2, SNAPIN, EAPP, RPS20, PSMD4, UNC50, MKKS, PSMG2, MTFR1L, KRCC1, PSMB4, THOC7, GSTK1, COX6C, PFDN1, PARK7, RWDD1, RPL11, BCAP31, GTF3A, SURF1, MRPL24, ZBED11, MOCS2, FRG1,
TMEM14B, PLPBP, TTC1, VMA22, REEP5, HINT2, HIBADH, NDUFA1, NDUFB4, EBAG9, CD58, VDAC3, CYSTM1, SLC66A3, GPN3, NDUFB9, CHMP2A, FAH, COMMD7, EMC2, SRP9, NIPSNAP2, SKIC8, SMIM30, SKP1,
LYSET, RIDA, MT-CO3, AMZ2, ATP5MC2, BLOC1S1, LSM3, NDUFS4, PSMA3, BCAS2, RPL36AL, MCEE, ZNF706, ATP5F1E, ANAPC13, ACAT1, COMMD6, SNRNP27, HMCES, COPRS, LDHB, COMMD3, SUB1, ZFAND6, PIN4,
ATP5F1C, MT-CO2, AK6, SSU72, HIKESHI, PON2, TRAPPC3, FAIM, TUSC2, NEDD8, ARLN, TMEM218, PHYH, LSM6, LYRM9, ATP6V0E1, COXFA4, DEMA1, GNG11, TMEM205, GABARAPL2, QDPR, ATP23, TOMM7, IMMP2L,
COPS5, LYRM1, CCDC107, SMIM7, NFU1, MRPL16, OCIAD1, S100A13, S100B, LGALS3, GLOD4, NGDN, VTI1B, SMIM19, EMC3, SAT2, PSMC1, CHPT1, RPL30, ABHD3, ACOT4, MRPS14, PPP1R7, GOLGA7, LTAP1,
SLC25A28, PRDX3, SDHAF3, MRPL20, RPS24, BTF3, NDUFB3, CHCHD4, IDH3B, POLR2G, PLAAT3, BORCS7, TBCA, PAIP1, UFC1, RPL22, NDUFS5, HSPB2, SERPINB6, NAA20, HPF1, FAM120AOS, RPL23, EIF2B1, PPP1R1A,
ACAA1, MTRES1, HADH, LAMTOR5, NUDT5, SYF2, IDNK, TMEM254, HARS2, ESD, CHMP5, CSTA, MANBAL, MRS2, PEX2, CDC16, BTBD6, SARNP, PMVK, NDUFA12, RAB9A, TMEM242, DHRS12, PIGC, MT-ATP6,
HIGD1A, NSA2, TIMM10, VAMP3, PCMT1, MRPS25, RNF5, NIPSNAP3A, TMBIM4, SNX5, RPL27, WDR83OS, RP11-54D18.2, EIF2D, FAM162A, YPEL5, CZIB, PPP6C, SNRPB2, TMEM14C, PPIH, COX7A1, DORIP1, CALB2, UBXN1,
IDH3A, CYB5A, NTAN1, COX14, CETN4P, SUMO1, TMEM42, ENSA, RPL35A, ZNF32, MOAP1, ECI2, TERF2IP, TMEM126A, ATPAF1, PSMA2, DAP3, KBTBD3, CCDC178, OSCP1, VAMP5, NDUFB5, PRDX6, HEPN1, RPL26,
ATP5MK, SEPHS1, SELENBP1, PPA1, CACYBP, ING4, ELMOD3, XPA, PSMC5, PSMC6, PRKAG1, EIF4EBP3, GYPC, RPA2, TSG101, MYL12B, PTGES3P2, ZMYND12, GNG10, CDC26, RBX1, SLC35A1, ZSCAN16, SPCS2, MT-ND6
